Relations of Homo sapiens CDK2AP1 in MSigDB transcription factor motif sets, through Pathway Commons

CDK2AP1 has its expression controlled by CUX1; E2F1; EGR1; EGR2; EGR3; HAND1; MECOM; MEF2A; MYOD1; NF1; NKX2-1; NR1H4; NR3C1; PAX4; REPIN1; SREBF1; ZBTB14; ZEB1.